Organism: Homo sapiens
Source: ChEA3 tissue library, heart
Content: genes co-expressed with the factor in samples of this tissue

Co-expressed genes (300):
ZNF44, CUL5, CREB1, METTL15, MORC3, KRABD5, FAM13A, RP11-1023L17.1, ACVR2A, ZNF546, EDRF1, INO80D, ZBTB1, GPATCH2L, PUS7L, ZNF615, NSUN3, TTC21B, THAP9, ZNF573, ZNF14, METTL6, MIA2, MCPH1, HYCC2,
CCDC171, GANC, ZNF736, ZNF470, ALG14, EFCAB13, SETMAR, ZNF595, ZNF829, POLK, RAB11FIP2, ZNF543, ZNF433, RP3-449O17.1, ZNF75D, STX17, NMNAT1, ZBTB35, ZNF549, LONP2, C12orf60, ZNF717, MTERF1, HDAC9, DNAI4,
DMAC2L, ARHGAP11B, ZNF529, NAALADL2, ZNF570, ZNF225, RSRC1, SLC13A4, DTWD1, SCAND2P, MED6, PEX1, NPHP3-ACAD11, RP11-705C15.2, MTO1, ASXL2, SPATA17, TULP4, KAT6B, HDX, ZNF701, CA5B, ZNF333, CDC40, ZNF490,
WRN, BCLAF3, ZRANB1, ZNF845, ZSCAN5A, MFAP3, SMIM8, FBXL13, CRPPA, DENND6A, CHM, ZNF721, ZNF28, DNM1P46, MIER3, GNB4, ZNF322, BCDIN3D, GUSBP1, QTMAN, STARD13, CSNK1A1, ZNF442, EPC1, ZNF586,
IFT38, RP5-1021I20.4, SUZ12P1, TMF1, GDPGP1, MMAA, DPY19L4, ACKR2, WDR89, ZNF429, ZNF79, PCDHB11, ZNF283, AGGF1, USP6NL, LRRC37A15P, USP3, STXBP4, ZNF268, KIF27, DHX29, ZNF141, THUMPD3, ZNF805, EFCAB3,
LCORL, DLEU1, USH2A, ATOSA, ZNF81, CCDC148, FAM216A, PRR4, GEMIN6, LINC00680, ZNF273, RRN3P1, ROCK1, HSD17B2, CAPS2, ERCC8, ZNF37A, TIMM23B, ZNF17, CDKL5, EFR3B, ZNF548, ABRAXAS1, TAOK1, NOL10,
MYO9A, LMBR1, RP11-98J23.2, AP5M1, NAF1, BIRC6, GK, KRIT1, LRRC37A17P, RP11-252A24.2, ZNF304, ZNF780B, RP5-994D16.11, ZNF197, DOP1A, KRT18P31, ZNF569, SUGT1, SLC12A6, EIF2AK3, PRELID2, HEATR3, ZNF37BP, CTD-2554C21.2, NBPF12,
RIC1, CFAP44, CCT6A3P, TAF1A, DISC1, PDP2, THUMPD1, ZNF487, SYNJ2BP, TPH2, SRGAP1, DET1, ZNF563, SPTY2D1, BET1, DMXL2, ZNF876P, PRKG1, ODAD1, ZNF140, POLR1HASP, RICTOR, ARK2N, RP11-226E21.4, RP11-308D16.2,
XKR4, TMEM33, ERCC6L2, ZNF154, OSGEPL1, C21orf91, SLC25A16, FBXO25, ANKRD36C, CCR4, GUCY1A2, TPTE2P5, ZNF793, SYT16, CTD-2245F17.3, EFCAB6, RP11-153M7.3, GUSBP9, ZNF816, ZNF776, ZNF680, UBE2Q2, SUZ12, LRRC58, ZNF248,
ZNF674, UBE2Q2P1, ELOA, PIGB, ZNF22, MKLN1, OBI1, RAD50, SLC35A3, GUSBP2, CSNK1G1, ZNF880, EFHC1, MCM9, FAM227A, UHRF2, CEP152, SRGAP3, ZNF254, RP11-47I22.4, RP11-9J18.1, RP11-33B1.1, IFT70A, ZNF256, NSUN6,
ZNF773, ABCB4, FAM151B, ZNF519, HLA-L, PTPN22, UBE2Q2P2, USP8, LRRC8B, KIAA2012, SMAD1, WARS2, MAGI2, MDM2, KRT18P57, BTBD8, ZNF181, MOSMO, GOLGA8R, ZNF480, LLNLF-187D8.1, IQCK, ZKSCAN7, DPY19L2P2, FANCC,
IGFL4, TTC3P1, PFN1P2, MFSD11, LRRC37A, TMEM144, ZNF275, SHQ1, CDC14A, RASGEF1B, H2BP2, BTBD3, TPH1, CIBAR1, LRRC37B, TTC5, HAUS2, TBC1D32, ZNF559-ZNF177, NAB1, COG8, KCNB1, RP11-646I6.3, ALG10, DGKE

Transcription factor: ZNF790 (zinc finger protein 790)
